# Tissue expression cluster 51: Lymphoid tissue - Adaptive immune response

Organism: Homo sapiens
Source: Human Protein Atlas

Genes (181):
ABRACL, ANKRD44, ANP32A, APBB1IP, ARHGAP15, ARHGDIB, BACH2, BCAS4, BIRC2, BLM, BRCA1, C17orf67, CBL, CCL19, CCL22, CCR4, CD2, CD247, CD28, CD38, CD4, CD40LG, CD5, CD6, CD8A,
CD8B2, CD96, CDC42SE2, CHAMP1, CHFR, CHI3L2, CHMP7, CLEC9A, CNOT6L, CNTRL, CRLF3, CXCL11, DCK, DCP2, DNA2, DNMT1, DOCK2, DOCK8, EDEM1, ENSG00000265118, ENSG00000281179, ENSG00000289723, ETS1, FAM111B, FNBP1,
FYB1, GCSAM, GLCCI1, GPR174, H2BC15, H4C9, HAUS8, ICOS, IGHV1OR15-1, IGLV3-22, IL12B, IL16, IL17REL, IL21R, IL2RG, IL7R, IL9R, INTS2, IRAG2, ITGA4, ITK, LBR, LEPROTL1, LPXN, LSM6,
MALT1, MCUB, MX2, NEMP2, NSL1, NUP210, PAFAH2, PAK2, PASK, PDE7A, PPP6R1, PVRIG, RHOH, RIGI, RNF4, RUMY1, SEPTIN6, SEPTIN9, SH3KBP1, SIRPG, SIT1, SKAP1, SLA, SLA2, SNX20,
STAMBPL1, SYNRG, TBC1D31, TCF3, TESPA1, TMA7B, TMEM131L, TNFAIP8, TNFSF4, TNFSF8, TOX, TOX2, TRAC, TRAF3IP3, TRAF5, TRAJ50, TRAJ58, TRAJ59, TRAPPC10, TRAV1-2, TRAV10, TRAV12-1, TRAV12-2, TRAV13-1, TRAV14DV4,
TRAV16, TRAV17, TRAV19, TRAV20, TRAV23DV6, TRAV25, TRAV26-1, TRAV29DV5, TRAV3, TRAV30, TRAV38-1, TRAV4, TRAV5, TRAV6, TRAV8-1, TRAV8-2, TRAV8-3, TRAV8-4, TRAV8-6, TRAV9-2, TRBJ1-1, TRBJ1-2, TRBJ1-3, TRBJ1-4, TRBJ1-5,
TRBJ1-6, TRBJ2-1, TRBJ2-2, TRBJ2-4, TRBJ2-5, TRBJ2-7, TRBV10-2, TRBV16, TRBV23-1, TRBV30, TRBV5-4, TRBV6-3, TRBV6-4, TRBV6-6, TRBV7-2, TRBV7-9, TRDJ2, TRDV2, TRGV3, TRGV5, UBASH3A, UBD, UBR7, XCR1, XRCC4,
ZAP70, ZCCHC3, ZFP69B, ZNF101, ZNF217, ZNF22
